Organism: Rattus norvegicus
Source: Gene Ontology annotations
Aspect: biological process
Evidence codes: IBA biological aspect of ancestor; ISO sequence orthology

Genes annotated directly (1):
- Sh3tc2 (SH3 domain and tetratricopeptide repeats 2): acts upstream of or within, ISO | involved in, IBA

Further genes annotated to more specific terms (77):
Zgpat, Mmp9, Mir133a1, Neu3, Zfyve28, Lgmn, Antxr1, Dab2ip, Hip1, Pde6g, Wdr54, Ptpn2, Ralb, Rbpj, Ccdc88a, Plau, Egfr, Cdh13, Adam17, Itga1, Agr2, Psen2, Tfap2a, Snx5, Faslg,
Ptprj, Rala, Rhbdf1, Adra2a, Tsg101, Cnot9, Pde6h, Esr1, Mir29a, Rnf115, Mir21, Fer, Cadm1, Spry4, Rab7a, Mvb12a, Psen1, Ceacam1, Acp4, Rnf126, Spry3, Dgkd, Ptpn12, Rtn4, Rhbdf2,
Mir3582, Mvp, Esr2, Tgfb1, Ptprf, Shkbp1, Arhgef2, Cbl, Spry1, Mvb12b, Nup62, Cblc, Agt, Dusp3, Spry2, Fbxw7, Sh3gl2, Hip1r, Cblb, Afap1l2, Sos1, Sack1b, Plaur, Gper1, Nppa,
Errfi1, Hap1

GO term: regulation of ERBB signaling pathway
Any process that modulates the frequency, rate or extent of ERBB signaling pathway.
Identifier: GO:1901184
Synonyms: regulation of EGF receptor family signaling pathway; regulation of ErbB signaling; regulation of ERBB signalling pathway
Parent terms: is a regulation of signal transduction
Regulates: regulates ERBB signaling pathway
Child terms with annotated genes: regulation of epidermal growth factor receptor signaling pathway (72); negative regulation of ERBB signaling pathway (33); positive regulation of ERBB signaling pathway (34); regulation of ERBB3 signaling pathway (1)
